Organism: Sus scrofa
Source: Gene Ontology annotations
Aspect: molecular function
Evidence codes: IBA biological aspect of ancestor; IEA electronic annotation

Genes annotated directly (1):
- PEDS1: enables, IBA; IEA

GO term: plasmanylethanolamine desaturase activity
Catalysis of the reaction:1-(1,2-saturated alkyl)-2-acyl-sn-glycero-3-phosphoethanolamine + 2 Fe(II)-[cytochrome b5] + 2 H+ + O2 = 1-O-(1Z-alkenyl)-2-acyl-sn-glycero-3-phosphoethanolamine + 2 Fe(III)-[cytochrome b5] + 2 H2O.
Identifier: GO:0050207
Synonyms: plasmenylethanolamine desaturase activity
Parent terms: is a oxidoreductase activity, acting on paired donors, with oxidation of a pair of donors resulting in the reduction of molecular oxygen to two molecules of water
